Gene set: PMC4060771-170289.f1.pdf-390-MYLK MYLK
Species: Homo sapiens
Database: Enrichr library Rummagene kinases
Study: PMC4060771
Set type: gene sets mined from supplementary tables of open-access papers
Resource: https://rummagene.com/

Genes (49):
- NACAD (NAC alpha domain containing)
- PAPPA (pappalysin 1)
- ITGBL1 (integrin subunit beta like 1)
- EGFR (epidermal growth factor receptor)
- AGTR1 (angiotensin II receptor type 1)
- FPR1 (formyl peptide receptor 1)
- PTGS2 (prostaglandin-endoperoxide synthase 2)
- CMKLR1 (chemerin chemokine-like receptor 1)
- RGS4 (regulator of G protein signaling 4)
- RUNX2 (RUNX family transcription factor 2)
- SLIT2 (slit guidance ligand 2)
- COL1A2 (collagen type I alpha 2 chain)
- LOX (lysyl oxidase)
- KCP (kielin cysteine rich BMP regulator)
- EGR4 (early growth response 4)
- APOLD1 (apolipoprotein L domain containing 1)
- PTGIS (prostaglandin I2 synthase)
- TWIST1 (twist family bHLH transcription factor 1)
- COL11A1 (collagen type XI alpha 1 chain)
- PTX3 (pentraxin 3)
- FOXC1 (forkhead box C1)
- COPZ2 (coat protein complex I subunit zeta 2)
- REXO1 (RNA exonuclease 1 homolog)
- ZFPM2 (zinc finger protein, FOG family member 2)
- CCL3L1 (C-C motif chemokine ligand 3 like 1)
- NRK (Nik related kinase)
- INHBA (inhibin subunit beta A)
- AEBP1 (AE binding protein 1)
- BGN (biglycan)
- SOCS3 (suppressor of cytokine signaling 3)
- ANTXR1 (ANTXR cell adhesion molecule 1)
- NIBAN1 (niban apoptosis regulator 1)
- PDLIM3 (PDZ and LIM domain 3)
- COL10A1 (collagen type X alpha 1 chain)
- NAMPT (nicotinamide phosphoribosyltransferase)
- VSTM2L (V-set and transmembrane domain containing 2 like)
- CCN1 (cellular communication network factor 1)
- CCL3L3 (C-C motif chemokine ligand 3 like 3)
- CCL3 (C-C motif chemokine ligand 3)
- ANGPTL4 (angiopoietin like 4)
- AGTR2 (angiotensin II receptor type 2)
- CHI3L1 (chitinase 3 like 1)
- IL1RN (interleukin 1 receptor antagonist)
- GJC1 (gap junction protein gamma 1)
- CCL18 (C-C motif chemokine ligand 18)
- CD163 (CD163 molecule)
- FBXO17 (F-box protein 17)
- SYNPO2 (synaptopodin 2)
- CACNG1 (calcium voltage-gated channel auxiliary subunit gamma 1)
